Transcription factor: ZNF404 (zinc finger protein 404)
Species: Homo sapiens
Database: ChEA3 tissue library, prostate
Content: genes co-expressed with the factor in samples of this tissue

Co-expressed genes (300):
SRP54-AS1, ZFP92, RAB28P5, MISFA, SULT1A3, HSFY2, AC016582.2, CCL27, PIGBOS1, AC000095.12, RP1-37E16.12, TRDC, RP11-402G3.3, ZNF718, RPL23AP52, CSPG4P5, RP3-511B24.5, NCOR1P1, RFPL1, SIGLEC14, CTXN2, NOL12, RP11-81A22.5, EEF1DP2, RP11-182J1.14,
CHMP4A, TSTD3P, RP11-529H20.3, AC009120.3, SMIM2, RPS4XP16, CTD-2649C14.1, RP3-370M22.8, FAM187A, IDI2, RP11-215A19.2, RP11-214K3.25, RP11-795F19.5, CTD-2313N18.7, AC007228.8, CCDC175, REG3A, RP5-937E21.8, RP11-343C2.7, RP11-23J9.6, DEFB109D, PYY2, WASHC2FP, IDSP1, GLUD1P6,
AC025263.3, GOLGA2P2Y, AC073135.8, CICP6, RP11-403P17.5, AC023908.1, RP11-141C7.5, OR7E12P, PPP1R2P1, DEFB131A, TRGV1, CSH1, RP11-15B24.3, MT1A, IGKJ2, RP1-172N19.1, ULK4P1, RP13-33H18.1, RP11-303G3.6, DEFB109B, ALPI, HCG27, AC004381.8, RP11-536C10.20, RP11-586K12.13,
AC093063.2, GOLGA8O, RP11-403F21.4, AC055876.1, RP11-192I24.1, ARSLP1, LIAT1, RP11-506K19.1, RP11-43F13.1, WFIKKN2, BMS1P21, REP15, PARP4P3, GOLGA8M, ENPP7P1, PFN1P3, RP11-382B18.5, RP11-433C9.3, OR6E1P, RP11-392E22.5, CTD-2285G11.1, RPSAP41, RP11-605P22.1, RP11-77K12.5, AL365273.1,
AC005779.2, XX-FW81066F1.2, RP11-481L19.3, PPP1R2, RP11-1221G12.2, SIGLEC22P, FAM238A, OR8T1P, RP4-614O4.11, RP11-145E5.5, CTD-2547E10.6, RPL23AP51, RP11-844P9.2, TSGA13, CLDN34, RP11-123K3.4, NKAPP1, AC090774.2, RBMY2BP, PGA5, RP13-228J13.10, RP11-403I13.4, CSH2, FAM187B2P, SIGLEC6,
GS1-124K5.8, RP11-402G3.5, MIPEPP3, RP11-369J21.13, RP11-697N18.3, RP13-210D15.4, RP11-73B2.6, SMURF2P1, RP11-157L3.6, TRGV5, IGKJ1, BCRP7, AP005242.1, UBE2L4, UBE2Q2P6, RP11-508N22.9, MRPL35P3, MRPS31P4, ENPP7P7, NME2P1, RAB40AL, RP11-407P15.1, ZCCHC12, GS1-600G8.4, FBP2,
ACOT6, VPS11, AC010642.2, FAM74A3, TMEM247, PCBP2, RP11-536C10.12, ANKRD18CP, AP002884.2, GS1-259H13.13, RP11-23J9.7, TSSK2, RP11-342A23.1, RP11-98L5.5, ENDOU, RP11-474N8.9, TSSK1B, NINJ2, IL21, SAA2-SAA4, BPIFB9P, TCP10L, RP11-727A23.1, RP11-885B4.2, ESRRAP2,
LDC1P, IMPA1P1, ABCB1, ZCCHC18, INHCAP, SPTLC1P1, RP11-727A23.8, RP11-100G15.10, NRN1L, RP11-1223D19.1, ANTXRLP1, CYP4A26P, KRT8P47, RP11-193F5.4, RNASE4, ANKRD62P1, OR5BT1P, OR9K1P, UBE2Q2P11, C14orf93, RP11-343C2.9, ANKFN1, ULK4P2, UBE2Q2P16, PPP1R2P4,
KIZ, CHST4, RP4-777O23.3, KLF17P2, NUDT7, RP11-69H7.2, NPM1P23, TBC1D26, AP000347.4, LINC00674, UGT2A3, PTP4A1P6, ENPP7P3, BMS1P7, HOXB7, TEX21P, RP4-809F18.1, ADGRG3, ZNF705A, MRPL42P4, OR7E101P, RP11-346J10.2, CYP4F24P, RP11-340E6.1, C5orf67,
ATXN3L, MTTP, PGBD4P3, RP11-848P1.9, CAPN3, FAM86FP, TCAF2P1, C6orf47, RP11-64D22.5, RP11-505K9.4, OR2A1, RP11-404P21.9, CICP4, PTCHD3P1, BMS1P3, GS1-114I9.3, C3orf85, DEFB109A, RP11-330M2.4, LA16C-306E5.2, RP11-266K4.1, NKX6-2, CTB-161M19.2, OR5AH1P, DRICH1,
AGAP13P, GPR79P, FGF10, ZNF550, RBMY2CP, RBMY2DP, YTHDF3, FAM86KP, RP13-210D15.9, RP11-212P7.1, DASS-23B5.1, RP11-236F9.2, ENPP7P4, CR848007.2, FIGNL2, LGALS17A, SPDYE18, AC093724.2, DGKK, CTD-2104P17.1, OR7E126P, LILRA4, LGALS9DP, GCSHP3, KCNE5,
RP11-741G21.1, CTD-2666L21.1, CLEC19A, SCAMP1, PRSS51, CCDC33, CDX1, RP11-50E11.2, FAM90A2P, ATE1OSP, FAM91A3P, CELF6, OR5E1P, RP11-1281K21.2, CLCP1, RP11-848G14.2, CYP2G1P, DMBT1, AC010547.9, SPAAR, RP11-55J15.2, RP11-756A22.7, RP11-111F5.5, RP11-119D9.4, TP53TG3D
